Phenotype: abnormal dendrite morphology
Species: Rattus norvegicus
Database: Rat Genome Database, Mammalian Phenotype annotations
Description: any structural anomaly of the highly branched tree-like process of a neuron that serves as a receptive field and conducts impulses toward the cell body
Identifier: MP:0008143
Synonyms: abnormal dendritic arbor; abnormal dendritic tree
Parent terms: is a abnormal neurite morphology
Child terms with annotated genes: abnormal dendritic spine morphology (2); abnormal motor neuron dendrite morphology (1); abnormal pyramidal neuron dendrite morphology (1)

Genes whose perturbation gives this phenotype (1):
- Ilk (integrin-linked kinase): PMID:18602949

Further genes annotated to more specific terms (4):
Cplx1, Elovl4, Shank2, Twf1
